Organism: Homo sapiens
Source: miEAA, NPInter mature

microRNAs (3):
hsa-miR-181b-3p, hsa-miR-296-3p, hsa-miR-670-5p

microRNA set: STEAP3-AS1
